RHPN1-AS1 (Homo sapiens): relations recorded in curated interaction databases

RHPN1-AS1 interacts with KRT38 (IntAct/BioGRID) [PMID 25416956].